Organism: Homo sapiens
Source: LncTarD

Positively regulated targets (1):
- MDM2 (MDM2 proto-oncogene): Liposarcoma, cell proliferation(+); PMID 28129655

Targets, other relation (1):
- TCL1A (TCL1 family AKT coactivator A): Liposarcoma, interact with protein, cell proliferation(+); PMID 28129655

Regulator (lncRNA or gene): PILRLS (TCL1A interacting lncRNA, retroperitoneal liposarcoma associated)
